Organism: Homo sapiens
Source: Enrichr library Rare Diseases AutoRIF ARCHS4 Predictions
Set type: genes associated with a disease
Resource: https://amp.pharm.mssm.edu/geneshot/

Genes (200):
APOC4-APOC2, GYS2, ADH4, FGA, ANG, PGLYRP2, HGFAC, ADH1B, MTARC2, ADH1C, C3P1, C1RL, EHHADH, C8A, NR1H4, CYP2E1, RGN, C2, C6, CFHR3, GCKR, H6PD, ABCB4, C5, GPT,
SLCO1B1, MLXIPL, ADH1A, SEC16B, ITIH3, UGT2B15, SLC2A2, HNF4A, F5, OTC, PLG, ENTPD5, CFHR4, AMDHD1, PCK1, ABCC6, SERPINA5, LRG1, NR1I2, TDO2, PCK2, NAT2, RBP4, APOC3, APCS,
TMPRSS6, TMEM176A, MBL2, G6PC1, KNG1, ASL, SLC28A1, HRG, F7, SELENOP, RP4-608O15.3, PROC, SLC25A47, RARRES2, HAO1, C8B, GBP7, SERPINC1, SDS, UGT1A9, CYP4A11, DPYS, ACOT12, MST1, HPD,
RBP5, MAT1A, C9, ACSM5, AKR1C4, ORM2, ASGR2, HABP2, C4BPA, MTND4P20, AMBP, UGT2B10, MASP2, UGT2B7, ANGPTL3, FMO3, SLC22A7, HPR, UGT2B4, CFI, SLC22A1, ABCB11, AGXT2, SERPINA4, SULT2A1,
CYP4A22, CYP2C8, VTN, C4A, SERPING1, APOC1, A1CF, HGD, HSD17B6, AOX1, RP5-966M1.6, SERPIND1, F9, ACAA1, SERPINA1, GLYCTK, AGT, CFH, PRODH2, PC, POR, CFHR1, CYP2C9, AFM, CES1,
HP, TMT1A, MAOB, UGT1A4, ITIH4, PAH, CFHR5, VNN1, ACSM2B, AGXT, C3, BHMT, HAO2, SLC10A1, CYP4F2, LPA, HPX, ALB, ALDH4A1, CYP8B1, FGB, F2, ADH6, SERPINF2, UGT1A3,
ABCG5, F13B, ACSM2A, C1S, SAA4, SLC27A2, APOF, CYP2D6, APOH, GNMT, PLA2G12B, FTCD, PON1, CFB, BAAT, FGL1, CYP2A6, FGG, FCN2, OAF, FMO5, AADAC, SERPINA11, ACOX2, TF,
BHMT2, ASGR1, UROC1, APOA5, EPHX1, SERPINA7, GLYAT, F11, ITIH1, PLGLB2, F12, CYP2C18, HPN, TAT, CFHR2, SLC38A3, ITIH2, ABCG8, GJB1, ARG1, INHBC, CPB2, ORM1, C4B, APOC2

Set: 21-hydroxylase deficiency
